Organism: Macaca mulatta
Source: Gene Ontology annotations
Aspect: biological process
Evidence codes: IEA electronic annotation

Genes annotated directly (1):
- HNRNPD (heterogeneous nuclear ribonucleoprotein D): involved in, IEA

GO term: circadian regulation of translation
Any process that modulates the frequency, rate or extent of mRNA translation with a regularity of approximately 24 hours.
Identifier: GO:0097167
Synonyms: regulation of mRNA translation in response to circadian clock
Parent terms: is a regulation of translation; is a circadian rhythm
